GABA shunt
Rattus norvegicus, Gene Ontology annotations

The chemical reactions and pathways resulting in the formation of succinate from L-glutamate via gamma-aminobutyrate (GABA), bypassing two steps of the TCA cycle. It operates through the sequential conversion of glutamate to GABA by glutamate decarboxylase, transamination of GABA to succinic semialdehyde by GABA transaminase, and oxidation of succinic semialdehyde to succinate by succinate semialdehyde dehydrogenase.

Identifier: GO:0006540
Synonyms: 4-aminobutyrate shunt; gamma aminobutyrate shunt; gamma-aminobutyrate shunt; glutamate decarboxylation to succinate
Parent terms: is a succinate metabolic process; is a glutamate metabolic process; is a proteinogenic amino acid metabolic process
Aspect: biological process
Evidence codes: IBA biological aspect of ancestor; IDA direct assay; IEA electronic annotation; IMP mutant phenotype; ISO sequence orthology; ISS sequence or structural similarity

Genes annotated directly (5):
- Abat (4-aminobutyrate aminotransferase): involved in, IMP PMID:19540876; IEA; ISO
- Aldh1a1 (aldehyde dehydrogenase 1 family, member A1): involved in, ISS; ISO
- Aldh5a1 (aldehyde dehydrogenase 5 family, member A1): acts upstream of or within, ISO | involved in, ISO
- Gad1 (glutamate decarboxylase 1): involved in, IDA PMID:17712632; ISO
- Gad2 (glutamate decarboxylase 2): involved in, IDA PMID:22108820; IDA PMID:8999827; IBA
